Organism: Rattus norvegicus
Source: Gene Ontology annotations
Aspect: biological process
Evidence codes: IDA direct assay; IEA electronic annotation; IMP mutant phenotype; ISO sequence orthology; ISS sequence or structural similarity

Genes annotated directly (12):
- Comt (catechol-O-methyltransferase): involved in, IMP PMID:22815336
- Drd4 (dopamine receptor D4): involved in, IMP PMID:15138447
- Adnp (activity-dependent neuroprotector homeobox): involved in, IDA PMID:12212775
- Lcn2 (lipocalin 2): involved in, IMP PMID:32174475
- Cux2 (cut-like homeobox 2): involved in, ISO
- Calb1 (calbindin 1): involved in, IEA; ISO
- Serpinf1 (serpin family F member 1): involved in, IDA PMID:17073149
- Pde5a (phosphodiesterase 5A): involved in, IMP PMID:19129291
- Mdk (midkine): involved in, IEA; ISO
- Npas4 (neuronal PAS domain protein 4): involved in, ISS; IEA; ISO
- Pdcd10 (programmed cell death 10): involved in, IMP PMID:32302649
- Slc2a4 (solute carrier family 2 member 4): acts upstream of or within negative effect, IMP PMID:27881773

Genes annotated directly: acts upstream of or within, ISO (6):
Aph1b, Brinp1, Grm7, Ptchd1, Rcan1, Rcan2

GO term: short-term memory
The memory process that deals with the storage, retrieval and modification of information received a short time (up to about 30 minutes) ago. This type of memory is typically dependent on direct, transient effects of second messenger activation.
Identifier: GO:0007614
Parent terms: is a memory
